positive regulation of protein serine/threonine kinase activity (GO:0071902)
Rattus norvegicus, miEAA, GO Annotations indirect mature

microRNAs (10):
- rno-let-7d-3p
- rno-miR-1-3p
- rno-miR-107-3p
- rno-miR-133a-5p
- rno-miR-141-3p
- rno-miR-206-3p
- rno-miR-30e-5p
- rno-miR-320-3p
- rno-miR-34a-3p
- rno-miR-34a-5p
